Organism: Homo sapiens
Source: miEAA, miRPathDB GO Biological process mature

microRNAs (5):
- hsa-miR-1233-5p
- hsa-miR-125b-5p
- hsa-miR-128-1-5p
- hsa-miR-744-5p
- hsa-miR-92a-3p

microRNA set: low-density lipoprotein particle clearance
